# JAZF1 (JAZF zinc finger 1)

Organism: Homo sapiens
Source: ChEA3 tissue library, lung
Content: genes co-expressed with the factor in samples of this tissue

Co-expressed genes (300):
GNG2, PLCL2, ARHGAP25, PTGER2, RAB8B, CLEC2B, TNFRSF1B, TGFBR3, RP11-23J18.1, CD48, ITGB2, CST7, EVI2A, PPP3CC, LCP1, AOAH, RASSF5, APBB1IP, PNRC1, GBP2, PTGDR, FAS, ITGAL, TRGV7, CSGALNACT2,
PIM1, EVI2B, PRKCH, LITAF, IKZF1, GPR65, TASL, PTGER4, GYPC, ARHGEF3, ELMO2, CD244, INPP5D, RFTN1, CARINH, TBX21, S1PR5, TTC38, DUSP2, IL10RA, TLE4, SASH3, RNF166, TAP1, STAT5A,
CDC42SE2, CASP1, CCSER2, NCR3, HLA-C, SNRK, PIK3R5, RASSF1, EOMES, RORA, SKAP1, NFATC2, DENND1C, RIN3, BTN3A1, TAGAP, WIPF1, CYTIP, TRPV2, LAPTM5, PRF1, LCP2, ARHGAP30, CD53, ITGA4,
PPM1M, LRRC8C, PYHIN1, SNAI3, PIK3IP1, BTG1, CD247, SERINC1, KLRF1, SMAP2, SLA, SYTL3, RHOH, PIK3R1, SAMD3, GAB3, MYO1G, DUSP10, FYN, KIR3DL2, SNX20, IL2RG, PLEKHO2, SELPLG, ELF1,
CEP85L, PTPRC, BTN3A3, STK10, ADGRE5, CCDC69, IL16, CYRIA, PRDM1, GIMAP4, HCLS1, HLA-B, KMT2E, OPTN, SH2D2A, GIMAP7, GLIPR1, TRGC1, PEBP1P3, CELF2, RASGRP1, TPP1, CD300A, RAC2, FLI1,
NKG7, TMEM273, RCSD1, RUNX3, HERPUD2, RP11-705C15.2, SESN1, SPATA13, STK17A, TMEM71, NME8, CYFIP2, ORAI1, MAT2B, CD37, MATK, SP140, PREX1, ST3GAL1, MGAT4A, GPR137B, PDE4A, FGFBP2, ARID5A, DUSP1,
CMC1, SHISA5, TERF2IP, ABI3, DEF6, AL078584.1, IFITM1, PRKCQ, PIK3CG, GNLY, ARHGEF6, HLA-E, IRF1, KLRC3, GFI1, ALOX5AP, SH3GLB1, FAM53B, PHF11, CD96, SRGN, GLIPR2, CCL4, PTPN22, SLC15A4,
CREBRF, ICAM3, EIF4E3, ST6GALNAC6, ARAP2, GMIP, F2R, TRGV8, MYO1F, MOB3A, FCGR3A, PITPNC1, TNFSF14, SARAF, ARL6IP5, ABHD17A, DOCK2, ADGRG5, IRF8, IL21R, LILRB1, TANK, CTSW, DENND2D, LSP1,
STK4, NFIL3, TOX, FEZ1, ITPKB, TRGC2, SOCS1, ARL4C, ARHGAP9, BMAL1, HECA, PTPN4, PLEK, PVRIG, CCL3, RNF38, LY9, FGD3, DOK2, ID2, GPR183, TMEM9B, TNF, UBE2D3, LYSMD2,
GIT2, BTN2A1, RASAL3, NR4A2, PLAC8, CYLD, PIK3CD, THEMIS2, RP11-693N9.2, FGFR1OP2, NAAA, CCL3L3, CYTH4, CMTM3, KLHL28, IKZF5, PRKCB, SH2D1A, TRDC, LPXN, ADAM8, MGAT1, TRGV9, NRBF2, FCMR,
STAT4, ZNF831, GNAI2, KLRB1, KIR2DL3, PSTPIP1, MRPL53P1, TOMM20P2, FAM78A, KLRK1, CASS4, PRR5L, MAPRE2, GIMAP1, KIR2DP1, NCK1, GMFG, CHST7, TRAF3IP3, GZMH, SAMSN1, RP11-61L23.2, SH2D3C, CALHM2, RNASEK,
CORO7, TRGV4, OSTF1, CIDEB, CTBS, PLEKHF2, PARP8, IL18RAP, SLC25A42, KCNA3, ITGAM, ARHGDIB, IL2RB, SUN2, CD69, RP11-89K11.1, PRKACB, HLA-A, SYT11, CYTH1, ARPC2, ZNF25, MORC3, TIPE2, NCR1
